GO term: norepinephrine-epinephrine vasoconstriction involved in regulation of systemic arterial blood pressure
Species: Canis lupus familiaris
Database: Gene Ontology annotations
Description: A process that results in a decrease in the diameter of an artery during the norepinephrine-epinephrine response to decreased blood pressure.
Identifier: GO:0001994
Synonyms: noradrenaline-adrenaline vasoconstriction involved in regulation of blood pressure; norepinephrine-epinephrine vasoconstriction during blood pressure regulation
Parent terms: is a vasoconstriction; part of positive regulation of blood pressure by epinephrine-norepinephrine
Aspect: biological process
Evidence codes: ISS sequence or structural similarity

Genes annotated directly (1):
- ADRA1A (adrenoceptor alpha 1A): involved in, ISS
